Tie-1 tyrosine kinase receptor (TIE1)
Therapeutic Target Database, literature-reported target

Gene: TIE1
Synonyms: Tyrosine-protein kinase receptor Tie-1; TIE1
Class: Kinase
EC number: EC 2.7.10.1
Function: Transmembrane tyrosine-protein kinase that may modulate TEK/TIE2 activity and contribute to the regulation of angiogenesis.

Drugs by highest clinical status
Investigative: PMID21967808CR-16 (inhibitor)
